HUPRA Syndrome
Rattus norvegicus, Rat Genome Database disease ontology annotations

This disease is a severe autosomal recessive multisystem disorder characterized by onset in infancy of progressive renal failure leading to electrolyte imbalances, metabolic alkalosis, pulmonary hypertension, hypotonia, and delayed development. Affected individuals are born prematurely.

Identifier: DOID:9005811
Synonyms: HUPRAS; HYPERURICEMIA, PULMONARY HYPERTENSION, RENAL FAILURE, ALKALOSIS SYNDROME; HYPERURICEMIA, PULMONARY HYPERTENSION, RENAL FAILURE, AND ALKALOSIS; hyperuricemia, pulmonary hypertension, renal failure, and alkalosis syndrome; SARS2-RELATED CONDITION
Parent terms: is a kidney failure; is a hyperuricemia; is a syndrome; is a pulmonary hypertension; is a Alkalosis
Evidence codes: ISO sequence orthology

Genes annotated directly (1):
- Sars2 (seryl-tRNA synthetase 2, mitochondrial): ISO from OMIM; ISO from ClinVar PMID:17576681; ISO PMID:21255763
